Organism: Homo sapiens
Source: Harmonizome dataset GWASdb SNP-Phenotype Associations
Set type: phenotype
Association: gene-phenotype associations by manual GWAS curation
Measurement: genetic association by data aggregation from genome-wide association and other genetic association studies

Genes (61):
CDK10, MYH7B, PIGU, TYR, FTO, NCOA6, SPATA33, DEF8, BPIFA3, AFG3L1P, FLACC1, PLA2G6, MX2, ATM, CASP8, MTAP, MGMT, HERC2, CLPTM1L, DBNDD1, CDK5RAP1, PARP1, PHF20, SLC45A2, ANKRD11,
ZNF276, DPEP1, FANCA, ANXA9, CSMD1, CPNE7, RALY, PRMT8, COTL1, TCF7L2, DOCK8, SAFB2, SOX6, RPS7P5, NTN1, TOX2, PPA2, PARD3B, DNAH9, PTPRG, ZFAT, ELMO1, E2F1, ERO1A, ITPR3,
TNFRSF19, GRM7, KIF16B, HDAC4, PCDH15, KCNK2, LST1, ALDH9A1, CLEC4M, STK4, KIFC3

Gene set: melanoma
A malignant neoplasm derived from cells that are capable of forming melanin, which may occur in the skin of any part of the body, in the eye, or, rarely, in the mucous membranes of the genitalia, anus, oral cavity, or other sites. It occurs mostly in adults and may originate de novo or from a pigmented nevus or malignant lentigo. Melanomas frequently metastasize widely, and the regional lymph nodes, liver, lungs, and brain are likely to be involved. The incidence of malignant skin melanomas is rising rapidly in all parts of the world. (Stedman, 25th ed; from Rook et al., Textbook of Dermatology, 4th ed, p2445). A malignant, usually aggressive tumor composed of atypical, neoplastic melanocytes. Most often, melanomas arise in the skin (cutaneous melanomas) and include the following histologic subtypes: superficial spreading melanoma, nodular melanoma, acral lentiginous melanoma, and lentigo maligna melanoma. Cutaneous melanomas may arise from acquired or congenital melanocytic or dysplastic nevi. Melanomas may also arise in other anatomic sites including the gastrointestinal system, eye, urinary tract, and reproductive system. Melanomas frequently metastasize to lymph nodes, liver, lungs, and brain. (Experimental Factor Ontology, EFO_0000756)
Link: http://jjwanglab.org/gwasdb/gwasdb2/gwasdb2/go_trait/HP:0002861
